GO term: phosphate ion export across plasma membrane
Species: Sus scrofa
Database: Gene Ontology annotations
Description: The directed movement of phosphate ions (Pi) from inside of a cell, across the plasma membrane and into the extracellular region.
Identifier: GO:0180029
Parent terms: is a phosphate ion transmembrane transport; is a export across plasma membrane
Aspect: biological process
Evidence codes: IBA biological aspect of ancestor

Genes annotated directly (1):
- XPR1 (xenotropic and polytropic retrovirus receptor 1): involved in, IBA
